GO term: striated muscle cell development
Species: Xenopus tropicalis
Database: Gene Ontology annotations
Description: The process whose specific outcome is the progression of a striated muscle cell over time, from its formation to the mature structure. Striated muscle cells contain fibers that are divided by transverse bands into striations, and cardiac and skeletal muscle are types of striated muscle.
Identifier: GO:0055002
Parent terms: is a muscle cell development; part of striated muscle cell differentiation
Child terms with annotated genes: myotube cell development (5); myofibril assembly (33); cardiac muscle cell development (12)
Aspect: biological process
Evidence codes: IEA electronic annotation

Genes annotated directly (2):
- itgb1 (integrin subunit beta 1): acts upstream of or within, IEA
- lmod3 (leiomodin 3): acts upstream of or within, IEA

Further genes annotated to more specific terms (42):
acta1, actn1, alpk3, csrp1, csrp2, csrp3, ctnnd1, fhod3, flii, hmcn1, klhl40, krt8, lmod2, LOC105948415, mybpc1, mybpc2, mybpc3, mybph, myl9, mylk3, myom1, myom2, myom3, myorg, nebl,
neurl2, nrap, nrg1, obscn, pgm5, selenon, snx25, speg, tcap, tmem182, tmod2, tmod3, tnnt1, tnnt2, tnnt3, ttn, XB5889096
